Organism: Homo sapiens
Source: Harmonizome dataset DisGeNET Gene-Phenotype Associations
Set type: phenotype
Association: gene-phenotype associations curated from genetic association studies
Measurement: genetic association by data aggregation from genome-wide association and other genetic association studies

Genes (74):
NPHP3 HNF4A AGPAT2 CDKN1C MT-ND4 WIPF1 LPIN2 SLC12A3 STAT4 CTLA4 UBAC2 AMMECR1 FAS MT-CO2 TREX1 MT-CO3 LMNB2 ACSL4 MEFV TRPC6 HNF1B SMARCAL1 ANOS1 KRAS CAVIN1
CAV1 WAS MT-CO1 C4A OCRL FN1 IL10 KCNE5 NPHS2 DNASE1L3 SCARB2 COL4A4 SALL1 CLCN5 PTPN22 NPHS1 APOE INF2 COL4A3 BSCL2 TLR4 PLCE1 PRTN3 PAX2 MT-ND5
HLA-B HLA-DPA1 ELP1 CCR1 KLRC4 LMX1B ERAP1 FOXC2 PPARG GLA CRB2 FOS IL23R UMOD HLA-DPB1 CREBBP MT-ND1 ALMS1 COL4A5 LMNA IL12A MT-ND6 WT1 APOA1

Set: Glomerulopathy Assessment
Link: https://www.disgenet.org/browser/0/1/0/C4521256
